Gene set: GOBP_SKELETAL_MUSCLE_CELL_PROLIFERATION
Species: Mus musculus
Database: MSigDB 2026.2.Mm, GO biological process
Description: skeletal muscle cell proliferation
Exact source: GO:0014856

Members (25):
- Myb (Myb proto-oncogene, transcription factor)
- Shh (sonic hedgehog signaling molecule)
- Angpt1 (angiopoietin 1)
- Ephb1 (Eph receptor B1)
- Jak2 (Janus kinase 2)
- Ppard (peroxisome proliferator activator receptor delta)
- Stat3 (signal transducer and activator of transcription 3)
- Selenon (selenoprotein N)
- Rtl1 (retrotransposon Gaglike 1)
- Cflar (CASP8 and FADD-like apoptosis regulator)
- Paxbp1 (PAX3 and PAX7 binding protein 1)
- Fos (Fos proto-oncogene, AP-1 transcription factor subunit)
- Megf10 (multiple EGF-like-domains 10)
- Snhg15 (small nucleolar RNA host gene 15)
- Akirin1 (akirin 1)
- Six1 (sine oculis-related homeobox 1)
- Six5 (sine oculis-related homeobox 5)
- Myog (myogenin)
- Fgf2 (fibroblast growth factor 2)
- Sirt1 (sirtuin 1)
- Sugt1 (SGT1, suppressor of G2 allele of SKP1 (S. cerevisiae))
- Ndc80 (NDC80 kinetochore complex component)
- Mstn (myostatin)
- Kpna1 (karyopherin subunit alpha 1)
- Dsn1 (DSN1 homolog, MIS12 kinetochore complex component)
